Organism: Rattus norvegicus
Source: Alliance of Genome Resources disease annotations
Evidence codes: IEA electronic annotation

Associated genes (1):
- Wnk1 (WNK lysine deficient protein kinase 1): implicated via orthology, IEA based on WNK1 (Hsa)

Disease: hereditary sensory and autonomic neuropathy type 2A
A hereditary sensory and autonomic neuropathy type 2 characterized by progressive sensory neuropathy with onset in childhood that has material basis in homozygous or compound heterozygous mutation in the HSN2 isoform of the WNK1 gene on chromosome 12p13.
Identifier: DOID:0070155
Synonyms: acroosteolysis, Giaccai type; hereditary sensory and autonomic neuropathy, type IIA; hereditary sensory neuropathy, type IIA; HSAN2A; HSAN IIA; HSN2A
Parent terms: is a hereditary sensory and autonomic neuropathy type 2
